Organism: Homo sapiens
Source: Harmonizome dataset GO Biological Process Annotations 2015 (part 2 of 2)
Set type: biological process

Genes, continued:
PSME1 WNT3 ADIPOR1 RRH KRIT1 PTGDR KITLG CXCL11 TLE2 SMO ARHGAP25 STIL BRAP OR11H12 DCDC2 HLA-DPA1 ITGAL ANKDD1B SIGIRR FGD1 P2RY14 BCL2 RAP2C GNG11 RXFP1
PLK3 IMPA2 POLR1G GJA1 RARG KREMEN1 OR4K1 MKNK2 ECSIT DRD2 PARP2 HDAC10 PDC APLN FGF21 SNX15 WNT3A EVL F2RL3 PLB1 FGF7 IFNK CHRM1 PTK6 NSG2
NPAS2 ITGAD IQGAP1 ADRB2 ITPKA NDRG2 ULK1 MSH2 CABP2 CCNT2 TMEM198 IFNA2 NUP107 STOML2 CDH13 CD247 TNFSF9 SUMO1 TAS2R4 VEGFD KIT OSMR MOAP1 OR12D3 ARHGAP27
CXCR2 GTSE1 SOST LRRK1 PMEPA1 CIT IL36G CORO2A IAPP OR4F21 GNA11 RPTOR RIN1 UBR5 FLCN CHN1 CD274 CYBB CLCN6 XCL2 CUL5 NMU INPP5F CXCR6 AHR
PDGFD GADD45A IFNAR2 MS4A2 FLT4 EPN2 HEY1 TATDN2 JAG1 CCNT1 ANKDD1A TFF2 DOK3 CRY2 IFNA6 MCF2L IGBP1 OR5AC2 LGALS12 TAB2 CNIH4 GPR146 ITK MRAS TAS2R7
MAP3K3 OR13C2 IL12B NPSR1 HAP1 NPHP3 SMC3 WNT7B NTSR2 AKT1S1 TGFBR2 GABBR1 OR7G1 TLE5 HOMER2 HOMER1 PPP2R5E SPARC GCNT2 FRAT1 KLF6 FOXP3 AKAP6 FCN1 UNC13B
CAPS OR4C15 NSMCE1 IFT88 DGKK SHC4 KDELR3 PGLYRP4 PLCD1 PSMC4 LMTK1 FGFR4 MRC1 APLP2 RAB36 PDE1A TEX2 NUP188 WIPF1 SIM2 PLCE1 MAG GAS6 SIGLEC9 KDM3A
NAE1 MC2R AFP RAB12 OR2T12 TRIM71 PLEKHG5 RPS6KB2 DHRS3 RAB38 PDPN TIAM2 HFE OR5T1 COLEC12 PSMD11 LPAR4 MC4R MYO1C ERG ITGB4 GHR EFNB1 ARHGAP20 GPR85
OR8A1 SPARCL1 OR1G1 SP110 GPC6 CFAP410 MYDGF RXFP2 GRIN1 OR8B12 OR2L8 ITGA1 LIME1 IL4R OR14C36 CSNK2A2 GPC5 FFAR3 NDUFS4 PTPN2 POU4F2 KIF13B RACGAP1 SPSB4 FAT4
SIRT1 ALK TSPAN6 TLE4 MACF1 PRKCG BOC OR1E1 IL3RA ATP6V1C1 MAPKAPK3 XCL1 F11R SMAD9 REPS2 MED24 RHOC TNIK OR10G7 FGF20 PTPRJ NFKB2 DUSP7 PELI2 FOS
ATF6B PIK3CA LILRB5 MED4 RGS6 PDE1C IRF3 HRAS PIK3R3 CCN4 RGS9BP RAC1 TFDP1 NR3C2 IL17RD IL9R VRK2 PDE3B PTGDR2 ADAM12 DEF8 ANKS1A ABL1 GPR173 PKDCC
COP1 SRPRB CD101 OR2T4 KIR2DL1 SNX27 TPP1 AAAS OR2T1 HTR2A CSF2RA RNF41 RUNX2 TAAR2 PREX1 BDKRB2 NR2F6 GCG AMOTL1 IGF2 ITGB3 RAB11B IFIH1 FGG S1PR5
DCDC2B OR5AK2 PTCHD3 ABI1 BMF CASP8 ANTXR1 EPHB2 BCL9 MAP3K7 PSMA4 MYH6 GNG13 DOCK6 GAST SLC27A1 CXCL14 PRKAG3 RRAGC TNFSF13 TAPT1 NUPR1 IL17RA DLL3 TAS2R19
OR10A3 TBL2 NPAS1 STK4 PRMT2 FPR1 MC1R NMBR OR52B6 TAS2R20 ADGRE2 OPN4 PIK3AP1 MAP3K6 CXXC5 ARHGAP45 BCL3 CAMLG ARF4 IGFBP2 OR1S2 SCARF1 USP9X GNA15 OR5AR1
CCR2 RHOV RAB33A STX2 RERG DIRAS2 RTN4 GRM1 GUCY2C PPFIA1 CERK RASA4B PRKAA1 OR6C74 MYO10 CAMK2G DVL3 DNER DEK OR8B2 CSNK1G3 FZD10 RASAL3 OR51E2 FOXO1
CDKN1B EYA2 CCR10 RANBP1 SENP2 ATP6V1E2 PROKR1 LCP2 BAIAP3 ARPC2 HOXB9 OR4F15 GUCA1C OR6X1 PIK3C2G HTR1F CACNB3 GRIN2C ARHGEF3 SMAD7 TNFSF14 UBE2L6 CLEC1B AR CGN
TULP1 ZNF385B IFNA16 RABL2B AGO2 AMER2 ELMO2 GDF2 NTRK1 USP15 SRGAP1 NPW BMPR1A HCK HTR2B GRK2 HLA-DRB4 FMN2 BRSK1 OR51F2 WFIKKN2 CALCB SCX BTK NTS
OR4F5 DCHS1 NCAM1 CEACAM1 HCRT DDX3X RBPJ GNAQ ARFRP1 OR5A2 PDE6B IGF1R PSMD10 OR51S1 OR2T29 OR5H1 CSK SP100 ZFYVE16 OR52B4 ADRA2B OR10A7 IL12A IL3 USP18
G3BP2 P2RX5 ITGAM TBL3 OR51V1 IL5 RAB18 GOLT1B BTLA RCAN1 ADGRA1 GPRC5B YES1 ARL6 OR5J2 ADORA1 OR1L3 IRF4 OR5D18 CXCR4 IFT27 CLEC4M OR52K1 GPR34 DCLK1
KMT2E RAB40A GFRA1 MST1R ACVR1 TG OR1L6 ITPK1 LIFR TMEM17 GPR82 TCF7 RHOU ERN2 OR6B2 RAB29 NUP50 STRN NPHP4 WWOX KLRC3 IL1A CDH5 DUSP9 OR9Q2
NPFFR1 STYXL1 MAPK14 GULP1 CD24 UNC50 HTR3C LAT NPR1 RNF146 CHRNB3 USP28 JAK2 ARID5B USP9Y PLEKHG2 GALNT11 IL22RA1 PPP1R13B PDE1B IL17C GPR65 CRK ADGRL3 GRK4
PSMB2 TRHR RASIP1 OR8D4 KIF16B OAS2 PDE7B NOTCH3 ATP6V1G1 CITED2 CHRNB4 ARL9 IDE HTR7 TAS2R41 ADGRG6 NPR2 INPP4B OR7C1 CREB3L4 RPS6KA2 NR1H4 CBLB GAB1 ARF1
PER2 EDAR CALCRL STAT3 SOSTDC1 DOK4 NPHP1 NR6A1 IGSF1 RAB34 BMP4 OR2D3 RAC3 DGKB GPR142 DDB1 ATP2A1 PPARGC1B ASB11 GPR161 P2RX4 TAS2R10 OR4K14 GPR149 TBL1XR1
GPS1 FGF2 OR9K2 IFNA14 PYGO2 RASSF7 CREB3L1 HPGDS GLMP ZNF106 AFDN CD164 DDX11 RASGRF2 FKBP14 RASAL2 IL12RB1 HNF4G AMER3 ACTR3 IRF1 ENG GPR62 OR6S1 GNAS
CCL26 MT2A GDF10 UBE2D1 SAMHD1 POGLUT1 RAPGEF3 LCN2 SIT1 HES7 PPP1R1C OR5AU1 GPR31 FOXC2 UBA52 MBTPS2 SBK2 SHC3 BHLHA15 TGFB3 TNFRSF1A ADAM9 PARD6A LILRB1 NUP42
RAB4A PARP16 GNG8 TRIP4 ARHGEF6 ZRANB1 ATP1B1 DGKZ APH1B IL4 TAS2R50 STUB1 ARL11 PRKD2 PTPRE OR4K2 INPP5K APOC2 IGFBP4 FERMT2 NUP35 DUSP19 LNPEP GUCY1B1 OR2M7
FOXO4 LAMA5 POFUT1 TSC1 FLRT3 TXNRD1 GPR55 CD27 AKAP3 CDKN1A ARRB2 ARHGEF12 SMC1A MED30 MITF CHAC1 CRH USP10 CHRDL1 WNT8B MKKS ACADVL RTN4R AVPR2 THBD
MEGF8 PSMB6 ADCY10 ATP6V0E1 RGS9 ESRRG SEMA3E TOM1L2 IHH TPTE LHB TGIF1 HOMER3 NMUR2 TP63 CIDEB OR2AG1 BAIAP2 ITGA10 OR52E6 CDK1 TRIM21 NFATC3 OR6C68 OR5P3
OBSCN AKR1C1 HDAC9 JAK3 TRABD2A CC2D2A RALGDS CR1 GNA13 CCL1 FFAR1 LRP6 LPAR2 ATP6V1B1 TAS2R8 HNRNPK OR6C75 DLL1 CHRNA3 ITGA5 UBB PDK4 BCO2 TBC1D32 SPG21
SHCBP1 ACVR1C PRKAR1B PLXNC1 PSEN1 EPHB4 OR8U3 EIF4E3 KCNC2 OR10G9 NEDD4 RASSF5 OR6N2 CDS1 FST PRL ARHGEF11 NEK1 ADGRB3 NLRC3 RPS6KA4 SEPTIN2 TAS2R5 GUCY1A2 MAP3K14
SIAH2 OR6Y1 TLR4 RAB25 NCOR2 IL6R AP2A2 FFAR4 F3 SLA2 GFRA4 IFNL3 TSC2 RAB10 GABRP OR10G3 AKAP13 ARHGEF17 HBS1L OR5K4 DOCK8 OR2Y1 FBXW11 OR6K2 TREM1
PPP1R17 EPHB3 VAC14 WNT2B OR10A2 GSK3A THRA LSM14A THEMIS STAT6 NPHS1 OR2T33 SPEN GAREM1 APLP1 OR10H3 YWHAG P2RX1 GNB5 CRY1 DERL3 CHRNB1 DOCK9 AIPL1 MYH14
IRAK1 OR8D2 OR10K1 PSMB5 ARHGAP44 GPR176 HTR5A RANGAP1 OR4S1 GZMB DDX5 RIGI OPRD1 ADCY8 ANGPTL3 GRM3 BCL10 SCG5 RBL1 OR52L1 UBE2M CCL13 CCL5 MAP2K2 HTR3A
NR1D2 LANCL1 MYC IL21R MYL12A CASP1 VCAM1 OMG APPL1 OR8S1 CHKA STAM RHOD EIF2AK4 SLC39A12 DYNLL1 IL13RA2 ENTPD1 RHOXF1 EPHA10 OR8I2 GALR2 SUGT1 FGFBP1 CSNK1D
IFI30 BEX3 FES OPTN ATP6V0E2 SQSTM1 FGF22 CXCL3 GPX1 GPRC5D EGF IL11RA GAPVD1 RPS6 RBP1 GNB1 TCF7L2 TXN PILRA PIP4K2B BBS7 ATP6V1F ATF2 RP1 C18orf32
ASB16 MTSS1 GDNF NOSTRIN CHRNA2 IFI35 FGF16 MAP2K3 COPS3 NLE1 HSPD1 PRODH PTGER3 APBB2 PIDD1 NLRP1 ACVR2A HTR3B SACK1G ITGB8 CXCL8 OR2A12 M6PR ADM2 MAP4K4
FCGR2A OR5V1 OR51I1 IL1RAPL2 LRP1 SLC8A1 CDC42BPG IFIT1 OR4M2 RAP1GAP GPR143 PLEKHH3 TXNDC17 PDCL NHERF1 VAX2 OR7E24 OASL GPR132 GABRR3 PPEF1 EPHA4 PTPRK OR1N1 TNFAIP6
ACTG1 BCL2L11 GABRB1 PSMC2 RFXANK NGEF PDE4D GRM6 OR4X1 BCAP31 RAMP1 CCL20 SKAP1 NEK6 MRGPRF SNW1 MED17 REL DAP MYD88 EPHA1 OR2B3 ASB8 UCHL5 OR6A2
AGER NBN DUOX2 NTRK3 TNFRSF8 SMOC2 LGR4 XPO1 NPM1 HTR1A ADAM11 ADGRG3 BCAR1 SARM1 OR8D1 TLK1 NUP98 PSMB1 DDR2 SHOC2 PTPRN WIF1 GNGT2 WSB2 ADCY6
SESN2 NR2F2 ESRRB NECTIN1 ASIC3 PIAS1 NPY SRPK2 PPP2R5D DAB1 ANXA5 FRZB TFAP4 TNS2 TNIP1 RALBP1 DAPK3 HEYL FZD1 ARHGAP30 SNX17 GPR18 RAB21 CDK9 SELENOS
PLK2 XAF1 PYGO1 EIF2AK3 MSTN CARD9 MAML2 PLCB3 GRM8 GABRA1 ADGRG2 TRAF1 PLCB4 STK3 DACT3 HGF GPR45 TAF7 PDE6A OR51M1 LRP8 PTAFR OR52I1 UNC93B1 ADGRF3
OR11G2 TMED4 SEMA6A OPRL1 PRKAB2 MAS1 DGKG LDB1 SPNS2 HDAC2 OR1I1 FZD9 CDC42BPB CEP63 C3 OR10P1 P2RY6 ASB10 LEFTY1 MUC1 CSRNP1 GLI3 PPP1R16B AARS1 ARHGAP5
RGS13 PAK4 BRK1 MRGPRG GML RALB IL17RC ZPR1 GUCY2D SAFB FGFR3 FRAT2 SCAP NPC1L1 WNK3 ARHGAP11B GPR162 PCSK5 OR2W5 XPR1 OR2G6 GAP43 RLN1 SORCS2 MR1
LPXN ITGB6 ACVRL1 CRIP1 CUL1 BIRC2 MPP3 ADCY1 OR2M5 OR51G2 THOC1 VAV3 OR2J2 DRAXIN CDC42BPA NLRP6 PDE8B C5AR1 SPNS3 MRGPRX4 CCR1 HOXD3 YAP1 PLEKHB1 E2F7
DLL4 LTB4R2 P2RX2 OR4D5 CNTF PXN MADD ARFGEF2 ZBED3 ANXA4 OR51Q1 BMP10 TOM1L1 SLC9A1 PDGFA OPN1SW NTRK2 PLCD4 ADGRD2 SMOC1 MKLN1 ATP6V0A1 ARHGAP39 EPGN NXN
ZFYVE9 TRPM1 MAP3K20 OR2A4 EVC IFNGR2 JAK1 IL23R MLLT11 OR3A1 PSMD6 RASD1 GRIK5 SART1 CNGA4 RAB1B DTNA RAN RHOF CDH3 OPHN1 AMELX RABIF HTR1D PLAT
BCL6 GNG10 DIDO1 BMP5 GPR157 GLI1 RAB1A GPR33 CDKN2B MYL12B GPLD1 OR4F4 AGAP2 ELK1 NRAS TRIM22 PDIA3 CCR8 KSR1 CHRNE FASTK STK38L IL18 OR9A4 NPB
EPN1 DCLK2 TRIM5 ASB17 SLC39A5 THEM4 DISP1 TENM4 TM2D1 NRP2 MAP3K5 MCC RAB31 NEURL1B MERTK AIM2 MPZL1 BDNF RAB33B NPY1R EPHA3 ENPP2 EDEM1 CSNK1A1 ADORA3
IL15RA JMY GAB2 GPR3 PYDC1 MAP4K5 SNAI2 ARHGAP42 SREBF1 PKD2L1 UBE2B PTGES INSIG1 ITGAV HIF3A OSTF1 FGF4 NPS ELMO1 MSX1 TLK2 PSMA3 GRB7 OR5W2 RSPO4
PPARGC1A PLAA PRKAR1A CCN3 CHRNB2 GNB4 CREB3L2 SORL1 RASA1 TMED1 SLC24A1 FLT3LG TPR NCR1 PLP1 PPP1R9A OR5M10 GNB2 TNFRSF13B GRB14 RCC2 SHB DEPTOR TIFA ATP6V1E1
NCOA1 GLI2 AP3S1 NR1H3 AXIN1 NPPB TRAF4 NXPH4 GRP TBX6 CASP2 CNGB3 PSMB7 PAK3 C1QBP EPS15L1 INS RAB19 DNAL4 RELN PIAS2 BMAL1 TTR FURIN DGKD
VAV1 TRIM8 NRTN NPPA FYB1 RGL2 DUSP15 MT3 PTPRM SPOCK3 COL16A1 DNAJC27 SLIT2 AEN MAS1L HTR1B YARS1 ATP6V1C2 KCNK2 OR2B11 OR4S2 DLG5 OR5D14 ASB1 RRAS
RAB6C ADCYAP1R1 ESRRA MT1X OPN5 CHD8 MAP3K10 SH3GL1 MCTP2 NUP85 BAMBI EGFR PPM1B EFEMP2 RASL10A FFAR2 CXCL9 PLD2 GHRH OR4D11 STOML3 GPS2 RASSF4 SGSM3 SEC31A
TLR2 DOCK1 PRKCB GPR83 FGF18 MAP2K7 CNPY3 OR9I1 NCALD HCRTR2 IFT80 UTS2R ZNF219 OR2L5 ARL1 ADIPOQ TP53TG5 AKAP8 RASEF CD209 PIK3R1 RAB39A CABP4 EDARADD RAB23
GRID2 ARFIP2 RCVRN INSL4 FGFR1 LGALS1 PLEKHA1 UBA7 CNGA3 GFRA3 BCL2L2 PSMB8 IKBKE NCKAP1L FAM13A FKBP4 PIK3CB GMIP IFITM3 CNR2 DIXDC1 CDC5L CCL3 MAGED1 PHLPP1
ALOXE3 ADCY7 ACTB TSSK6 GCK DTX1 BMP8A NPY2R EI24 ARAP3 LFNG NSG1 PSMD13 SDC4 PTGIS PAQR7 PTGIR SH3BP1 MDK OR8K1 NCSTN NDUFA13 NR5A1 PLXND1 SOX17
CD79B PTGFR ASB2 SFRP2 TAX1BP3 ARHGEF1 SECTM1 SH2B3 VANGL2 PRMT1 MC3R KIF7 FLRT2 FGA OR13G1 RAB43 ADGRG4 MET RNF14 COMMD7 DGKE CNTFR NKIRAS2 OR2T8 KCNH4
TRH NDFIP1 ANP32A NTF4 ATP6V0D1 SIGLEC8 BBS4 ZP4 OR8H3 HHAT STARD8 LTBR GRK1 HPCAL4 MYL9 GTF2I ZFYVE27 CLEC1A NLRP12 OR8J3 BTC CPE RASSF2 OR13C3 SRPRA
PIK3R5 HLA-DQA2 CASS4 OR10W1 GABRE MINK1 CSH1 ABCC9 OR52E2 BCAM CD3G OR56A4 PRKAG2 GIPC1 PAX2 NMI OR5AN1 ADGRG1 PAXIP1 RAB3D TEAD4 IFI6 GPR50 KLRF1 FZD7
PDE2A OR8K3 OR4C6 RHOQ ATP1A3 PORCN LTBP3 GDF3 HPGD CCR7 PKD1 MIB2 OR51I2 IMPA1 ABTB3 OR10AG1 SPHK2 CAP1 NKIRAS1 RSAD2 PRKCQ IGFALS MYO1G GABRA5 EXTL3
DGKQ ARHGAP9 PYY NPVF PEX11A ICAM1 MPP1 OR10A5 AKR1C3 IFT46 CHRM4 EEF1D TAS2R16 RAB20 IFT172 PPARD ABCA7 CASP3 EPHA8 GBP2 CTSS PASD1 NPY5R OR1L4 GRM7
SLIT3 SRC MED14 BRCA2 OR7G3 GRIA2 GTPBP1 PRKACG ITGB1BP1 BLOC1S2 ARL16 MMP9 BMP7 GRID1 OR2C1 RAPGEF2 TNFSF13B RBX1 GMDS CCR3 AGAP1 BABAM2 OR2V2 TNFSF8 RASA3
TAAR6 MRGPRX1 TTBK2 GABARAP OR51B4 ERBB4 ADRA1D RRAS2 OR1B1 RASGRP4 CALY PTPRG RIPK2 SYVN1 GFPT1 MTCL2 NOS2 RAB7A CDK14 SYK ROBO1 EPHA6 CIB1 DCBLD2 IL22RA2
ING2 REN BSG CPZ DOCK11 OR4C3 MARCO TLR6 TACR2 RASL11A OR2F1 GPR101 GNAT1 DYNLL2 OR1F1 VN1R5 ARRB1 MESD TRPS1 DDIT4 KPNA4 ADGRV1 CD79A PTH2 IFT52
TNFSF15 ERBB3 RAB3C ARHGAP8 GNRH2 CX3CR1 OR52W1 MATK GPBAR1 IGFBP6 ARL14 RNF43 RHOT1 E2F1 MYH9 QRFP NXPH3 CRCP VEGFB KIR2DS1 GPC4 WFS1 LRAT ARTN PPP1R1A
DKKL1 IL6ST TAS2R31 CDK4 RNF31 BRCA1 SLC20A1 DIRAS1 TNKS2 ADCY9 CLDN4 OR1A1 CACNA1C SPRY2 DNAJC3 OR11H6 CDK5R1 KDR DEDD FLRT1 RASSF9 ADRA2C OR4N5 MALT1 EPS15
NPPC RSPO2 MTNR1A GPR63 COA8 WNT10A FCGR2C TFPT GPR148 LILRA3 MIF HTR3E CASP12 CD4 RB1 GPR153 ARR3 CCL18 PLCB2 ABCC8 PSMA6 NCKIPSD C5 G3BP1 ISG15
ARHGAP18 RORC RGS19 INSRR LTBP2 OR2B2 WAS AIMP1 PPP2R2D STAC FARP2 SSTR2 RGS14 HSP90AB1 IGF2R TRAF5 MMP2 OR13C5 GNRHR B4GALT1 KPNA7 RPS6KA5 CISH CDKN2A SPNS1
OR52R1 RAPGEFL1 KSR2 CCDC47 P2RY4 EXT1 OCRL RAB5B PTCHD4 TANK PELI1 FGFRL1 DAB2 TRPV4 LEF1 EREG GDF6 CNOT9 TRIM54 ITCH MOS DDX47 NR2E1 TNFRSF10D GRK5
BTRC GPR39 ARRDC2 PSMD8 PTK7 MARK1 GIPR GP6 MUSK TAS2R14 LDLR PPP3CB CRIPTO EVI2A GNAZ OR4A5 SOX4 SLC44A2 CRKL OR7A17 OR1L1 EDNRB CTSB STK10 DPYSL5
SH3BP5 PRLR CARD11 IFT20 CPLANE2 SORT1 CASP7 NTF3 NR2C2 REM1 NCS1 DTX3 HLA-DRB5 PAWR CDK2 PER1 HDGF EDN1 ATP6V1B2 EPS8 SKIL LINGO1 RIPPLY2 SPSB2 MNDA
EIF2AK2 VEGFC SH3GL3 FRK S1PR3 TAB1 ARL4D JAG2 S1PR4 GPSM2 OR2H1 CTF1 TMPRSS6 GPR27 ADCYAP1 APC2 PREX2 CASP4 ADAM10 OR52B2 RAP1A TEK TGFBRAP1 PITPNM1 RYR2
OR2T27 ASIC1 CELA1 CLN3 SLC2A8 PSMB3 ANGPT2 NR1H2 KIR3DL1 ASB12 GPR25 OR7G2 CD160 ZBTB17 P2RY10 PLEKHM1 DAB2IP EPHA7 RADIL FGF3 HASPIN ADAM15 PPP1R12B TLR1 CNIH1
ATG10 FUT8 CXCL2 NOS3 CCDC88C MRGPRX2 NUP54 CDK6 OR1D2 HDAC1 ARHGAP36 CDA CYSLTR1 NRK ARHGAP15 MBD4 OR4D1 OR2S2 DISP2 GPR179 STARD13 OR1J1 RAB40AL SPSB3 AGRN
RHOA OAS3 PPP2CB C2CD5 TOLLIP ABL2 OR5B12 LAG3 PRKAG1 PLXNA1 STK38 GP1BA DDX54 PTH BLK PAF1 WNT9A ADAM17 GLRA1 OR4D10 ARHGAP10 OR2AK2 MYH10 PTN EFNA3
PDE11A LHCGR ARHGEF5 ARHGAP17 FHL2 OR2M3 PINK1 HDAC3 FLT3 NMT1 CDKL2 PLA2G6 WNT8A NAPEPLD SRI PLCH1 RHOT2 ARHGAP1 DUOX1 ASB9 EIF4B GIP PTHLH GRIN3B ADGRE5
SSTR3 FCER1A VAPB GPR52 LAMP1 LTBP1 DMRT1 FBXW4 IL13RA1 EFEMP1 APOE GABRR1 SGK2 OPRK1 NCOA2 LEO1 EFNA2 MYO9B NTSR1 TRIM31 IFT22 COL4A3 VAV2 KIFAP3 TRIM26
TAAR1 TAOK2 RAB2B ASIC2 PRKAR2A CLPS HLA-DOA ATF1 CEACAM6 CARD14 PKP1 MAP3K13 LRRFIP2 PTPN6 OR1N2 AGO4 TACSTD2 CLIC3 GRIA4 MGST3 MRGPRE CLDN3 FGF13 GNRH1 TYK2
CD38 ARHGAP21 HCAR1 PSMB4 ACKR4 PRKCE DEFA3 GNAI1 OR2A14 HIF1A PSMD5 SH2D3C STAT1 RSU1 FCER2 STK39 NLK HCAR2 WWTR1 FOXF1 SST MAP2K5 TLR10 XCR1 IL5RA
RGS18 BST2 PHIP PHLDA3 TNRC6B OR10H2 BIRC3 OR4M1 CD70 HIPK2 NR1I2 AP2M1 MYL6 RCAN3 MAPK9 GPR22 MCHR2 GPR87 FGF5 SMAD4 TAAR9 RAP1B NDFIP2 INSIG2 ZCCHC12
NET1 PSMA7 FCGRT MAP4K2 YWHAB NR0B1 EPHB1 KLHL12 PDE7A STK24 THOP1 FGD3 KLF16 OR5B17 DLG4 ZNF423 ADAP1 AKR1C2 TRIM34 RIT2 CYP26A1 OPN3 ERBB2 ULK2 TSSK4
TNRC6A TACR1 CUL7 BAK1 MUC20 TAS2R13 CELSR1 RASGRP1 SCTR MCHR1 ADGRL4 GRK3 AGT ARHGAP19 PTPRT OXTR PPP1CB IL1RAPL1 F2R P2RY1 CDIP1 NUP210 JUN NOTCH1 S1PR1
OR13J1 P2RX6 OR3A3 FKBP1B TRAF6 THRAP3 ITGB2 IRAK3 FZD5 CYP1B1 DNM1 RHEBL1 ADAMTS13 PRKD3 RALGPS1 ADRB1 TRAF3IP2 IRF7 ARHGDIA EGR1 PDZD8 RAB3B CYP24A1 INHBA YWHAZ
OAS1 MTMR4 NFKBIA SPHK1 RAB22A NISCH LILRA2 CMKLR1 MAGI3 GRIP1 ATP6V1A TRIM38 DOCK7 TFDP2 GABRA4 ARHGAP6 PDCD1 IL33R IFNL1 OR6C2 ANXA1 NUP62 PDE8A OR8G1 TAS2R38
BAG4 LSP1 RGMA PPP2R2C ASB4 KPNB1 ARAP2 RIT1 GH1 BRD8 INPP1 P2RY11 OR5M1 MAP3K15 PSMA5 RIN3 ATP6V0A2 TYROBP AGO1 GRB2 GPR156 RAB40C F2RL2 PIKFYVE GRAP
MAGI1 AKAP12 NPAS3 CCNC PF4 IL1R1 METAP1 SOCS1 CA8 OR12D2 MAPK12 SNRK ITM2B DBNL DGKA BCL9L PDGFRB SUCNR1 PSENEN CASKIN1 IQGAP3 DCX GFRAL ITGAE OR4C13
NOD2 OR2K2 NPFFR2 CD53 FGF19 ST20 RGL4 LAX1 GIT1 SLAMF1 INSL3 MOK MAP2K4 LARP1 GRM5 TMEM231 CFL1 IL7R C15orf62 CDC42SE1 RGMB CHRND RHPN1 PI4KB KCNH8
GDF11 ESR1 EFNA5 ASGR2 OR10K2 WIPF2 GPR158 PAK6 RHPN2 PHACTR4 TRIP10 ALDH1A2

Set: signal transduction
The cellular process in which a signal is conveyed to trigger a change in the activity or state of a cell. Signal transduction begins with reception of a signal (e.g. a ligand binding to a receptor or receptor activation by a stimulus such as light), or for signal transduction in the absence of ligand, signal-withdrawal or the activity of a constitutively active receptor. Signal transduction ends with regulation of a downstream cellular process, e.g. regulation of transcription or regulation of a metabolic process. Signal transduction covers signaling from receptors located on the surface of the cell and signaling via molecules located within the cell. For signaling between cells, signal transduction is restricted to events at and within the receiving cell. (Gene Ontology, GO_0007165)
Link: http://amigo.geneontology.org/amigo/term/GO:0007165
